cyclin E2-CDK2 complex
Sus scrofa, Gene Ontology annotations

A protein complex consisting of cyclin E2 and cyclin-dependent kinase 2 (CDK2). Cyclins are characterized by periodicity in protein abundance throughout the cell cycle. Cyclin-dependent kinases represent a family of serine/threonine protein kinases that become active upon binding to a cyclin regulatory partner.

Identifier: GO:0097135
Parent terms: is a cyclin-dependent protein kinase holoenzyme complex
Aspect: cellular component
Evidence codes: IBA biological aspect of ancestor; IEA electronic annotation

Genes annotated directly (2):
- CCNE2 (cyclin E2): part of, IBA; IEA
- CDK2 (cyclin dependent kinase 2): part of, IEA
